Organism: Homo sapiens
Source: UniBind robust binding sites (part 4 of 4)
Method: ChIP-seq peaks with a well-placed motif match, within 1000 bases of a transcription start site; from most of the collection's experiments

Genes with a site, most supported first, continued:
GNL3 PBRM1 GLT8D1 SPCS1 CACNA1D ACTR8 TASOR ARHGEF3 SPATA12 APPL1 HESX1 ENSG00000239831 DNAH12 ENSG00000174840 AC092418.2 ENSG00000283511 WDR53P1 PDHB SYNPR-AS1 PSMD6 ENSG00000241572 PRICKLE2 MAGI1-IT1 SUCLG2 SUCLG2-DT
UBA3 FRMD4B FOXP1 EIF4E3 LINC00877 RNU1-62P VGLL3 RIOX2 ENSG00000244153 ST3GAL6 ENSG00000239445 ENSG00000184220 FILIP1L TBC1D23 AC129803.1 NIT2 SENP7 TRMT10C PCNP NXPE3 ALCAM CBLB ENSG00000288848 LINC01215 HHLA2
RPL13P8 RETNLB NECTIN3 ENSG00000242242 ENSG00000240766 PHLDB2 LINC02044 BOC ENSG00000288079 CFAP44 SPICE1 ENSG00000285943 MIR4446 ENSG00000240002 ZBTB20-AS4 ZBTB20 AC026341.1 ENSG00000288896 AC026341.2 ARHGAP31 ARHGAP31-AS1 TMEM39A COX17 GSK3B GSK3B-DT
LRRC58 BTNL12P HGD RABL3 GTF2E1 STXBP5L AC072026.2 RPL7AP11 POLQ FBXO40 GOLGB1 ENSG00000288868 EAF2 IQCB1 ILDR1 CASR WDR5B WDR5B-DT ENSG00000242531 PARP9 DTX3L PARP14 SEC22A AC020634.2 MYLK
KALRN SNX4 SLC41A3 ALDH1L1-AS1 AC063919.1 LOC124906280 ZXDC UROC1 C3orf22 TXNRD3 ENSG00000280053 AC133681.1 ENSG00000288769 LINC01471 ENSG00000282975 MIR7976 TPRA1 PODXL2 ENSG00000285600 LINC01565 RPN1 ENSG00000242992 CFAP92 JMJD4P1 HMCES
AC137695.3 ENSG00000206417 PLXND1 PIK3R4 ATP2C1 ASTE1 NEK11 NUDT16L2P NUDT16-DT UBA5 ACAD11 NPHP3 NPHP3-AS1 NPHP3-ACAD11 TMEM108 AC079942.1 TOPBP1 ENSG00000291042 TF AC010207.1 KY ENSG00000249407 SOX14 CLDN18 DBR1
ESYT3 ENSG00000242244 MRPS22 NMNAT3 AC016933.1 CLSTN2 CLSTN2-AS1 SLC25A36 PXYLP1 ENSG00000249540 GRK7 TFDP2 PLS1 TRPC1 AC072028.1 CHST2 AC131210.1 PLOD2 PLSCR4 PLSCR2 PLSCR1 PFN2 SERP1 EIF2A ERICH6
ERICH6-AS1 MED12L IGSF10 AADACP1 LOC102724289 AC117394.2 ENSG00000289885 MISO1 SSR3 TIPARP LINC00886 AC104411.1 KRT18P34 VEPH1 RFKP6 LXN SCHIP1 TRIM59 TRIM59-IFT80 KPNA4 KRT8P12 PPM1L ENSG00000260572 NMD3 AC112770.1
LINC02023 LINC01322 ENSG00000206120 AC007849.1 MYNN LRRC34 LRRIQ4 SEC62 FHL1P1 RPL22L1 ENSG00000287899 NCEH1 AC108667.2 ECT2 LINC01014 KCNMB2 ZNF639 ENSG00000289574 MTHFD2P7 ACTL6A NDUFB5 MRPL47 ENSG00000288698 PEX5L TTC14
TTC14-DT FXR1 DNAJC19 SOX2-OT RPL7AP25 ENSG00000276074 AC125613.1 AC021055.1 MCF2L2 KLHL24 PARL RPSAP31 ENSG00000283765 AP2M1 ABCF3 VWA5B2 CAMK2N2 EIF4G1 FAM131A POLR2H MAGEF1 LOC107986163 AC107294.3 C3orf70 SENP2
MIR548AQ TRA2B ETV5 DNAJB11 ENSG00000197099 GPS2P2 EIF4A2 AC112907.3 MCF2L2P1 ENSG00000289971 FLJ42393 TPRG1 ENSG00000234076 CCDC50 MB21D2 AC092966.1 ATP13A4 ENSG00000225473 AC069421.3 LINC02026 AC080129.1 ENSG00000232874 ENSG00000289385 LINC02048 ENSG00000214145
ATP13A3 ENSG00000233058 ENSG00000231770 AC106706.2 LINC01972 LINC01968 RPL24P6 SDHAP2 SMBD1P MUC20 MUC4 TNK2 ENSG00000224614 TFRC PCYT1A DYNLT2B TM4SF19-AS1 ENSG00000272741 TM4SF19 ENSG00000273331 RN7SL434P ZDHHC1P1 PIGX CEP19 NCBP2
NCBP2AS2 MELTF DLG1 ENSG00000289828 AC128709.1 MIR922 ENSG00000226435 ENSG00000291192 ZNF721 ABCA11P TMEM271 ATP5ME MYL5 SLC49A3 ENSG00000289983 CTBP1-AS CTBP1 MAEA UVSSA NELFA AL136360.2 MIR4800 FAM193A TNIP2 ENSG00000249673
HTT ENSG00000274693 RGS12 ENSG00000248840 HGFAC ENSG00000286900 ENSG00000284727 ENSG00000290888 OTOP1 NSG1 STX18-IT1 STX18 STX18-AS1 EVC PPP2R2C MRFAP1L2 LINC02482 ENSG00000279859 TBC1D14 AC097382.3 CFAP184-OT1 GRPEL1 PSAPL1 SH3TC1 TRMT44
ENSG00000251186 AC105345.1 FAM86KP DRD5 LOC100129344 HS3ST1 ENSG00000287778 BOD1L1 MIR5091 CPEB2 CPEB2-DT ZBED11 ENSG00000288606 ENSG00000286280 ENSG00000283219 PACRGL PPARGC1A ENSG00000289201 DHX15 ENSG00000251638 LGI2 SEPSECS ENSG00000281501 ZCCHC4 SEL1L3
RBPJ TBC1D1 ENSG00000251635 RNA5SP158 TLR10 UGDH UGDH-AS1 N4BP2 ENSG00000205794 AC095057.2 RBM47 APBB2 UCHL1 UCHL1-DT LIMCH1 TMEM33 ENSG00000249771 ENSG00000248283 ATP8A1 ENSG00000260519 GNPDA2 ATP10D ENSG00000286294 CORIN-AS1 NIPAL1
CNGA1 SLAIN2 OCIAD1 ENSG00000249079 AC104066.4 GSX2 KIT ENSG00000273257 TMEM165 SRD5A3-AS1 RN7SKP30 NMU HOPX POLR2B NOA1 EPHA5 EPHA5-AS1 AC110809.1 ENSG00000162840 ENSG00000289942 RNU6-784P AC009570.1 NPFFR2 ADAMTS3 CXCL6
EREG CDKL2 G3BP2 ART3 SCARB2 FAM47E FAM47E-STBD1 MIR4450 SHROOM3 SOWAHB RNU6-1187P FRAS1 PRDM8 CFAP299 LOC100419739 ENOPH1 COQ2 CDS1 RN7SL552P WDFY3 WDFY3-AS2 MAPK10 C4orf36 AFF1 NUDT9
RNU6-818P PYURF PIGY PIGY-DT HERC3 FAM13A LOC105377329 CCSER1 ENSG00000248817 AC097520.2 ATOH1 PDLIM5 STPG2-AS1 STPG2 RAP1GDS1 ENSG00000214559 ENSG00000289532 EIF4E AC019131.1 DAPP1 SLC39A8 CISD2 CXXC4-AS1 ARHGEF38 ENSG00000250522
HADH CYP2U1-AS1 RCC2P8 PLA2G12A LOC124900892 ANK2 ARSJ NDST4 SNHG8 SNORA24 METTL14 METTL14-DT USP53 ENSG00000178636 ARLN GTF2IP12 ENSG00000291203 LOC124900187 ANXA5 BBS7 BBS7-DT ENSG00000250322 LOC124900774 AC121154.1 ANKRD50
TMEM248P1 HSPA4L MFSD8 ABHD18 ENSG00000289243 JADE1 ENSG00000251440 SLC7A11-AS1 SLC7A11 ENSG00000288785 NDUFC1 NAA15 LOC100421868 ENSG00000145391 AC112236.2 LOC105377451 MGST2 ENSG00000290022 ELMOD2 GAB1 ENSG00000245112 GUSBP5 KRT18P51 OTUD4 C4orf51
TTC29 ENSG00000251254 TMEM184C ENSG00000251298 RNA5SP166 DCLK2 PRSS48 AC080078.1 FBXW7 MIR4453HG MIR4453 TMEM154 ARFIP1 TIGD4 TRIM2 ENSG00000288637 ENSG00000248208 TLR2 SFRP2 GRIA2 PPID NAF1 NACA3P KLHL2 MSMO1
TLL1 SPOCK3 GALNT7 FBXO8 CEP44 WDR17 SPATA4 ENSG00000289520 AC079766.1 DCTD CDKN2AIP ENSG00000249096 AC099343.2 CASP3 UFSP2 CFAP96 SORBS2-AS1 FAM149A KLKB1 RNU6-1055P F11-AS1 LINC02492 LINC02434 FRG1 FRG1-DT
RNA5SP175 AC021087.4 SLC9A3-OT1 ENSG00000225138 ZDHHC11B LOC124906471 TRIP13 AC122719.3 TERLR1 TERT ENSG00000279908 MIR6075 AC091849.2 ENSG00000288549 NDUFS6 MRPL36 IRX2 ADAMTS16-AS1 AC010266.1 MED10 ENSG00000287031 RNA5SP176 ADCY2 AC116361.1 ENSG00000280338
LINC02226 MIR4458HG AC091965.1 LOC100419318 MARCHF6 MARCHF6-DT ROPN1L ENSG00000250600 LINC01513 ANKRD33B LINC01194 LOC105374655 OTULINL LOC100422687 ANKH ENSG00000272057 FBXL7 RETREG1 MYO10 LOC646012 CDH18 CDH12 PRDM9 C5orf22 DROSHA
AC022447.2 AC022447.6 GOLPH3 ENSG00000272086 ZFR SUB1 TARS1 ENSG00000249572 RXFP3 TTC23L TTC23L-AS1 RAD1 BRIX1 UGT3A1 SKP2 LMBRD2 NADK2 RANBP3L CPLANE1 CPLANE1-AS1 ENSG00000250629 RICTOR ENSG00000289196 RPL37 GHR
SELENOP PRELID3BP5 ENSG00000177738 ENSG00000251131 ANXA2R ANXA2R-AS1 NIM1K TUBAP14 HMGCS1 CCL28 AC008808.2 ENSG00000278734 LOC124900976 MIR449B MIR449C MTREX DHX29 ENSG00000250853 ANKRD55-AS1 MAP3K1 GPBP1 ENSG00000289152 LOC100288510 LOC101928505 PDE4D
KIF2A ENSG00000288643 TRIM23 TRAPPC13 SHLD3 NLN SGTB ENSG00000269961 ENSG00000248846 MAST4 TILRLS PIK3R1 AC010280.1 AC093523.1 MARVELD2 LOC101928924 TNPO1 ENSG00000249085 ENC1 FAM169A ENSG00000271714 POLK F2RL1 ENSG00000289924 S100Z
AC108482.1 SCAMP1 SCAMP1-AS1 DMGDH BHMT2 ZFYVE16 ENSG00000289317 ANKRD34B SSBP2 AC026726.1 RPL13AP14 EDIL3 EDIL3-DT CCNH ENSG00000285190 ENSG00000289462 POLR3G MBLAC2 ADGRV1 RNU4-90P LUCAT1 ENSG00000251356 ARSK SKIC3 ENSG00000250362
ERAP1 ENSG00000251553 RGMB AC027315.1 SLCO4C1 PAM GIN1 PPIP5K2 FBXL17 ENSG00000286503 PJA2 TMEM232 STARD4 STARD4-AS1 EPB41L4A-DT LINC02200 APC SRP19 MCC YTHDC2 AK3P4 LVRN SEMA6A-AS2 LOC124900192 DTWD2
DMXL1 ENSG00000249494 HSD17B4 SNX24 PRDM6 PRDM6-AS1 LOC107986448 ENSG00000249112 AC113398.2 RN7SKP117 ENSG00000248752 LMNB1 PRRC1 CTXN3 SLC12A2 SLC12A2-DT FBN2 CHSY3 CDC42SE2 RAPGEF6 CSF2 MIR3936 SHROOM1 HSPA4 ENSG00000279691
AC113410.4 ENSG00000288758 MIR1289-2 TCF7 ENSG00000250564 PITX1 AC008406.3 EPIST PITX1-AS1 TIFAB CXCL14 SLC25A48 AC034206.1 LOC107986453 SPOCK1 KLHL3 HNRNPA0 GFRA3 ENSG00000120709 CDC25C ENSG00000271196 EGR1 ENSG00000289267 ENSG00000280987 SNHG4
AC008667.1 PSD2-AS1 NRG2 ENSG00000254363 CYSTM1 ANKHD1 ANKHD1-DT ANKHD1-EIF4EBP3 CD14 PCDHAC1 PCDHAC2 AC010223.1 PCDHB1 ENSG00000272154 PCDHGA12 RN7SL68P PCDHGC5 DIAPH1 DIAPH1-AS1 ENSG00000285605 PRELID2 LARS1 JAKMIP2 FBXO38 AFAP1L1
GRPEL2 ENSG00000285736 PCYOX1L ENSG00000253618 CSNK1A1 CSF1R SLC6A7 CAMK2A SYNPO TNIP1 CCDC69 ATP6V1G1P5 SLC36A1 LOC105378231 ATOX1 GRIA1 SAP30L CIR1P1 LARP1 CNOT8 ENSG00000253261 RPL6P32 RNA5SP199 SOX30 AC025437.5
AC025437.3 IL12B ADRA1B LINC01847 PWWP2A ENSG00000253772 MAT2B TENM2 RARS1 ENSG00000254192 SPDL1 ENSG00000253269 ENSG00000249601 KCNIP1 NPM1 FBXW11 ENSG00000288799 ENSG00000253445 CREBRF STC2 ENSG00000253428 CPEB4 MSX2 DRD1 HRH2
AC139493.2 ARL10 CLTB RNF44 TSPAN17 AC113391.2 UNC5A ENSG00000251666 NSD1 LMAN2 RGS14 PRR7 DBN1 DOK3 TMED9 AC139795.2 CLK4 ZFP2 ZNF354C RUFY1 HMGB3P22 MAML1 MGAT4B MRNIP MRNIP-DT
ENSG00000249876 RNF130 MAPK9 CNOT6 OR2V2 RACK1 SNORD95 TRIM52 ENSG00000248275 AC008443.3 DUSP22 ENSG00000287265 AL512308.1 EXOC2 ENSG00000271727 MIR6720 GMDS GMDS-DT MYLK4 SERPINB1 LINC01011 ENSG00000232654 SERPINB8P1 PSMG4 AL445309.1
FAM50B AL138831.2 ENSG00000288904 CDYL-AS1 PPP1R3G FARS2-AS1 AL031123.2 LOC105374901 AL136361.1 ENSG00000288860 AL139095.5 ENSG00000230570 RIOK1 CAGE1 ENSG00000219993 TXNDC5 AL359378.1 TFAP2A PAK1IP1 C6orf52 TMEM14C TMEM14B TMEM14B-DT ENSG00000272162 RNA5SP203
SMIM13 TMEM170B HIVEP1 PHACTR1 ENSG00000145979 ENSG00000289257 SIRT5 ENSG00000285639 AL353152.2 DTNBP1 MYLIP ATXN1 LOC127903862 STMND1 RBM24 CAP2 KDM1B LNC-LBCS AL022726.1 E2F3 ENSG00000289981 CDKAL1 AL512380.1 AL512380.2 NRSN1
RNU6-391P MRS2 ALDH5A1 KIAA0319 TDP2 ACOT13 GMNN RIPOR2 AL133268.3 ENSG00000219681 H2BC2P H2AC2P H1-1 H3C1 H4C1 H4C2 ENSG00000234816 H2BC3 H2AC6 H2BC4 ENSG00000291336 H1-4 H2BC5 ENSG00000289117 H2AC7
H2BC7 ENSG00000282988 H3C7 H3C9P BTN3A2 BTN2A1 MIR3143 H2AC12 ENSG00000290009 ENSG00000237154 AL031118.1 ZNF184 AL021918.5 H4C13 ZSCAN16 ZKSCAN8 ENSG00000226314 PGBD1 ZSCAN31 ZSCAN23 SCAND3 SCAND3-AS1 TRIM27 OR2G1P OR11A1
ENSG00000229281 ZFP57 ENSG00000270896 ENSG00000227262 HLA-K ENSG00000278104 POLR1H POLR1HASP ENSG00000278773 PPP1R11 PRR3 GNL1 ABCF1 ENSG00000290047 C6orf136 PPP1R18 NRM MIR4640 SFTA2 CDSN ENSG00000230994 MICB MICB-DT AIF1 ENSG00000227198
MIR4646 ABHD16A DDAH2 VARS1 HSPA1B ENSG00000289829 NEU1 SLC44A4 C2 EHMT2 SKIC2 NELFE WHR1 DXO RNA5SP206 ENSG00000225914 TAP1 PSMB9 HLA-Z ENSG00000289559 HLA-DMB BRD2 AL645941.3 DAXX ENSG00000204188
RN7SL26P ITPR3 UQCC2 IP6K3 PACSIN1 BLTP3A ANKS1A CLPS LHFPL5 SRPK1 LAP3P2 PANDAR C6orf89 MTCH1 TBC1D22B TMEM217 TMEM217B RNF8 ENSG00000231150 MOCS1 TUBBP9 LOC105375050 LOC105379699 LRFN2 APOBEC2
NFYA OARD1 TREML1 ENSG00000290034 ENSG00000223946 CCND3 C6orf132 CIMIP3 GUCA1ANB-GUCA1A GUCA1A BICRAL PTCRA KLHDC3 MEA1 MRPL2 KLC4 ZNF318 ABCC10 POLR1C LRRC73 YIPF3 XPO5 POLH ENSG00000231881 MYMX
SLC29A1 SLC35B2 DRC5 CDC5L MIR4642 RUNX2 ENSG00000271857 ENPP4 AL035701.1 RCAN2 CYP39A1 SLC25A27 CD2AP ENSG00000270761 ENSG00000226068 CENPQ MMUT C6orf141 MCM3 TMEM14A ENSG00000288014 ENSG00000218713 HMGCLL1 DST ENSG00000231441
BEND6 ENSG00000218980 KHDRBS2 ENSG00000218048 ENSG00000232389 SMAP1 RIMS1 LOC100422453 KCNQ5-AS1 RN7SL827P SLC17A5 MEI4 HMGN3 HMGN3-AS1 AL132875.3 BCKDHB TPBG ENSG00000286875 PGM3 RWDD2A RIPPLY2 AL139232.1 CEP162 TBX18 NT5E
SNX14 PKMP3 HTR1E ENSG00000217776 SPACA1 AL136096.1 LYRM2 ENSG00000226455 ENSG00000224944 ENSG00000288085 FUT9-DT ENSG00000233797 KLHL32 FBXL4 ASCC3 ENSG00000260000 LOC105377918 CRYBG1 ENSG00000289020 MIR587 CD24 BEND3 ENSG00000276620 PDSS2 SCML4
SEC63 ENSG00000272476 AFG1L CCDC162P CD164 AL359711.2 FIG4 AK9 ENSG00000286691 SLC22A16 SLC60A2 SLC60A2-DT REV3L TRAF3IP2-AS1 FYN FYN-DT LAMA4 DSE TSPYL4 ZUP1 DCBLD1 ENSG00000169075 CEP85L MCM9 AL137009.1
FAM184A TBC1D32 ENSG00000279453 SMPDL3A ENSG00000285941 NKAIN2 RNF217 RNF217-AS1 HEY2 NCOA7 TRMT11 ARHGAP18 SAMD3 LOC100421246 LOC100421775 STX7 TAAR5 VNN1 SLC2A12 ENSG00000287413 ENSG00000213118 ENSG00000213117 MYB PDE7B AL023284.4
ENSG00000220660 MAP7 MAP7-AS1 OLIG3 TNFAIP3 ENSG00000237499 PERP ARFGEF3 SMIM28 NHSL1 TXLNB LINC01625 ENSG00000219806 ENSG00000236822 ADGRG6 AIG1 ENSG00000229017 PEX3 ADAT2 RNA5SP221 HYMAI ENSG00000289850 GRM1 STXBP5 AL033504.1
AL359382.1 ENSG00000236591 TAB2 ZC3H12D GINM1 LRP11-AS1 ENSG00000216906 ULBP2 ULBP1 RAET1K AL450344.3 RGS17 OPRM1 AL596202.1 MIR1202 AL355297.2 MIR4466 EZR EZR-AS1 RSPH3 TAGAP-AS1 LOC124901449 WTAP TCP1 IGF2R
ENSG00000213073 SLC22A3 ENSG00000287656 MAP3K4 MAP3K4-AS1 AL445307.1 RN7SL366P Z97205.1 AL133538.1 C6orf118 AL590302.1 TBXT LNCDAT LOC107986669 SFT2D1 LOC100289495 MPC1 ENSG00000280057 RPS6KA2 ENSG00000235008 RNASET2 ENSG00000249141 MIR3939 TTLL2 ENSG00000146521
AL009178.3 FRMD1 ENSG00000237987 AL606970.1 DACT2 SMOC2 LOC107986550 LOC101929460 THBS2 AL135910.1 AL596442.4 LOC101929614 ENSG00000288959 AL596442.2 RPL12P23 DLL1 FAM120B PDCD2 FAM20C AC147651.3 PRKAR1B DNAAF5 SUN1 ADAP1 AC073957.2
GPER1 ENSG00000225981 MAFK ENSG00000205971 ELFN1-AS1 SNX8 CHST12 MIR4648 BRAT1 TTYH3 AMZ1 GNA12 AC072054.1 AP5Z1 RADIL ENSG00000188365 AC093620.1 MIR589 AC006483.2 RNF216 INTS15 ZNF853 ENSG00000277327 RPA3 ENSG00000233108
ENSG00000233264 RPL9P19 COXFA4 AC007029.1 PHF14 THSD7A SCIN ARL4A CRPPA TSPAN13 AGR2 AC006482.1 HDAC9 TWIST1 ITGB8-AS1 ENSG00000285592 TOMM7 ENSG00000286703 HYCC1 AC005082.1 AC005082.2 RPS2P32 FAM221A AC006026.3 RNA5SP228
NPY ENSG00000290106 ENSG00000289053 SNX10-AS1 LINC03095 SKAP2 ENSG00000214869 HOXA1 HOTAIRM1 ENSG00000276528 HOXA2 ENSG00000253552 AC004080.4 ENSG00000243766 ENSG00000277469 ENSG00000278708 ENSG00000277553 EVX1 EVX1-AS JAZF1 ENSG00000234336 RPS2P30 TRIL DPY19L2P3 ENSG00000288973
FKBP14 ENSG00000196295 ENSG00000281039 ENSG00000223419 AQP1 ITPRID1 PPP1R17 SLC25A5P5 LSM5 RP9P NT5C3A RNA5SP229 BMPER LINC03013 EEPD1 ELMO1 RALA AC004837.4 INHBA-AS1 ENSG00000290065 LUARIS UBE2D4 LINC00957 ENSG00000285596 ENSG00000290758
ENSG00000288746 PGAM2 AC017116.1 MIR6838 POLM GCK DDX56 TMED4 AC004938.2 H2AZ2 MYO1G CCM2 FASTKD4 ADCY1 SYSRN IGFBP1 ENSG00000242552 TNS3 LINC02902 AC124014.1 DDC-AS1 VSTM2A-OT1 VOPP1 ZNF713 ENSG00000249773
VN1R28P SAPCD2P2 AC091685.1 ENSG00000286456 BNIP3P11 CRCP ENSG00000290090 TPST1 GTF2IP9 LINC00174 RABGEF1P1 LOC100996437 ENSG00000230295 AUTS2 SBDSP1 NSUN5 BAZ1B BCL7B ENSG00000225969 ABHD11 CLDN4 LIMK1 EIF4H CLIP2 ENSG00000287815
GTF2I RHBDD2 SRRM3 HSPB1 UPK3B FGL2 PTPN12 RSBN1L APTR PHTF2 TMEM60 MAGI2 MAGI2-AS3 GNAT3 PCLO GRM3 DMTF1 DMTF1-AS1 TMEM243 CROT TP53TG1 ENSG00000273623 ENSG00000276185 ABCB1 DBF4
SLC25A40 SRI AC003991.1 ENSG00000105793 ENSG00000280440 CLDN12 ENSG00000273299 CDK14 AC002456.1 AC002458.1 ANKIB1 KRIT1 ENSG00000285953 ENSG00000289027 GATAD1 TMBIM7P HEPACAM2 CASD1 PON3 ENSG00000290101 SLC25A13 RN7SL252P DLX6 DLX5 SDHAF3
LMTK2 TECPR1 BRI3 ZKSCAN5 TMEM225B ZSCAN25 CYP3A51P ZKSCAN1 ZSCAN21 ZNF3 MCM7 AP4M1 STAG3 GPC2 PMS2P1 ENSG00000272752 ENSG00000290682 SPACDR ENSG00000184414 ENSG00000289886 LRCH4 FBXO24 PCOLCE-AS1 TFR2 ACTL6B
GNB2 POP7 SLC12A9 SLC12A9-AS1 TRIP6 MIR6875 SRRT ACHE MUC17 AP1S1 ENSG00000288749 ENSG00000232445 ENSG00000270249 LRRC17 DPY19L2P2 LHFPL3 RPL36P12 SYPL1 CTB-30L5.1 AC004917.1 PNPLA8 ENSG00000226965 ENSG00000243621 DOCK4 ZNF277
ENSG00000225358 FOXP2 CAV2 CAV2-DT TSPAN12 ING3 CPED1 FEZF1 FEZF1-AS1 IQUB AC004930.1 SND1 ENSG00000240790 RBM28 RNU7-27P CCDC136 LOC392787 AHCYL2 LOC105375501 ENSG00000290319 ZC3HC1 KLHDC10 TMEM209 SSMEM1 CPA5
CEP41 MEST ENSG00000277269 EXOC4 LRGUK ENSG00000273297 AKR1B1 AKR1B15 STMP1 RNU6-1154P AC015987.1 CHRM2 AC078842.1 DGKI ENSG00000289438 CREB3L2-AS1 CREB3L2 ENSG00000234658 IFT56 KLRG2 PARP12 SLC37A3 RAB19 MKRN1 DENND2A
ENSG00000285904 ADCK2 TMEM178B AC005692.2 TRBV6-8 TRBV5-7 ENSG00000288882 ENSG00000244273 TRBD2 GSTK1 TCAF1 CNTNAP2 EZH2 RNY4 RNY3 RNY1 GHET1 ZNF282 ATP6V0E2 ATP6V0E2-AS1 ZNF775-AS1 GIMAP5 TMEM176A TMEM176B AOC1
ABCB8 ASIC3 CHPF2 PRKAG2-AS2 GALNT11 ENSG00000225416 XRCC2 ENSG00000224104 ENSG00000285524 DPP6 PAXIP1 PAXIP1-DT HTR5A HTR5A-AS1 ENSG00000278998 ENSG00000289248 AC008060.2 AC009403.3 RBM33 RBM33-DT AC009403.2 LMBR1 LOC105375610 NCAPG2 DYNC2I1
ENSG00000254265 MIR596 LOC105377779 ENSG00000289473 LINC03021 ENSG00000253853 ENSG00000285861 MCPH1 MCPH1-DT FAM86B3P AC087269.3 PPP1R3B MSRA AC034111.2 RP1L1 C8orf74 XKR6 TDH-AS1 ENSG00000269954 NEIL2 FDFT1 DEFB135 ENSG00000255016 TRMT9B FGF20
VPS37A CNOT7 MTMR7 PDGFRL ASAH1 ENSG00000245281 SLC18A1 ATP6V1B2 LZTS1 AC021613.1 ENSG00000280215 FGF17 HR HRURF REEP4 SORBS3 PDLIM2 EGR3 LOXL2-AS1 LOC105379327 NKX3-1 ENSG00000254002 STC1 AC107373.2 PPP2R2A
PTK2B ENSG00000234770 SCARA5 ELP3 PNOC AC021678.2 ZNF395 RNU6-178P AC025871.3 EXTL3 INTS9 HMBOX1 AC108449.2 DUSP4 ENSG00000285601 AC084262.1 DCTN6 DCTN6-DT UBXN8 TTI2 SNORD13 ENSG00000253569 ERLIN2 LOC102723701 PLPBP
ENSG00000280064 ASH2L FGFR1 LOC105379388 ENSG00000289853 AC048387.1 AC104393.1 SFRP1 AC009630.2 AC009630.4 AC113133.1 MIR486-1 MIR486-2 KAT6A RPL17P30 POLB VDAC3 ENSG00000254131 THAP1 ENSG00000286837 POMK SPIDR PXDNL AC064807.2 AC064807.3
ST18-AS3 LINC02984 LYPLA1 ENSG00000253840 XKR4 LYN RPS20 SNORD54 ENSG00000253603 PLAG1 PENK PENK-AS1 ENSG00000215117 LINC01602 UBXN2B TOX-DT TOX LOC105375861 CA8 AC068389.1 ASPH MIR4470 YTHDF3 ENSG00000270673 MIR124-2
BHLHE22-AS1 ARMC1 MTFR1 PDE7A AC084082.1 TRIM55 RRS1 RRS1-DT ENSG00000285655 VCPIP1 C8orf44-SGK3 SGK3 ENSG00000245910 RN7SKP29 SLCO5A1 SLCO5A1-AS1 MSC KCNB2 ENSG00000253784 TERF1 AC111149.1 STAU2 ELOC TMEM70 GDAP1
AC103952.1 PEX2 ENSG00000288756 PKIA ZC2HC1A ENSG00000286675 IL7 ENSG00000285744 AC009686.2 RPS5P5 PAG1 ZFAND1 SNX16 LINC02235 RALYL RMDN1 RIPK2 PARAIL OSGIN2 NBN LOC105375635 C8orf88 RN7SKP231 RUNX1T1 CIBAR1
AC084346.1 MIR378D2 INTS8 NDUFAF6 CCNE2 ENSG00000253528 UQCRB UQCRB-AS1 TSPYL5 RPL30 ENSG00000288752 ERICH5 POP1 RIDA STK3 COX6C AC105328.1 POLR2K RNF19A AP000424.2 YWHAZ SLEAR ENSG00000202360 AP001330.1 NCALD
MIR5680 RRM2B ENSG00000246263 ENSG00000253633 ENSG00000253385 BAALC ENSG00000236939 AC025370.1 RIMS2 AP000428.2 EBAG9 EBAG9UORF LINC00536 AC105177.1 RN7SL826P MED30 TNFRSF11B MAL2 MTBP MRPL13 LOC124902013 DERL1 AC068228.3 ZHX1 ATAD2
NTAQ1 FAM91A1 LOC101927588 MTSS1 LOC105375743 TRIB1 CASC8 LOC105375754 ENSG00000278324 LINC02912 ENSG00000229140 CYRIB ENSG00000253720 ADCY8 TG NDRG1 AC105180.2 ENSG00000278898 AC103764.1 LINC02055 COL22A1 ENSG00000274064 ENSG00000289741 CHRAC1 ENSG00000280326
ENSG00000253266 ENSG00000254197 PTP4A3 ENSG00000253605 MROH5 LOC124902031 C8orf90 MIR4472-1 ENSG00000289477 ARC LOC101928087 ENSG00000289411 AP006547.1 PSCA LY6K THEM6 LNCOC1 AC108002.1 LYPD2 SLURP2 LY6D AC083841.2 LY6S GLI4 MINCR
TOP1MT MAFA-AS1 MAFA GSDMD LOC100310756 MROH6 ENSG00000255050 NAPRT ENSG00000279605 EEF1D TIGD5 AC105219.2 ENSG00000254973 MIR937 PUF60 ENSG00000287222 AC234917.1 EPPK1 PARP10 GPAA1 CYC1 SHARPIN MAF1 HGH1 MROH1
MIR7112 SCX MIR6848 ADCK5 CPSF1 AC233992.3 SLC39A4 TONSL KIFC2 GPT RECQL4 LRRC14 RPL8 MIR6850 ZNF517 ZNF7 ZNF250 ZNF252P-AS1 ZNF252P DDX11L5 DMRT3 SMARCA2 LINC01231 CDC37L1 CDC37L1-DT
RCL1 MIR101-2 AL158147.1 CD274 PDCD1LG2 ERMP1 BRD10 MIR4665 RANBP6 TPD52L3 GLDC MAHAC LINC02851 AL354707.1 KDM4C PTPRD-DT LURAP1L AL161449.2 MPDZ NFIB-AS1 NFIB ZDHHC21 CER1 ENSG00000215237 ENSG00000291185
PSIP1 SH3GL2 ADAMTSL1 SAXO1 RRAGA ENSG00000224416 MIR31HG CDKN2A CDKN2B-AS1 AL449423.1 ENSG00000215221 ELAVL2 AL161628.1 CAAP1 RNA5SP280 MOB3B ENSG00000285103 C9orf72 KCTD10P1 LINGO2 AL162388.2 ENSG00000239792 ACO1 RIGI ENSG00000225693
DNAJA1 APTX B4GALT1 B4GALT1-AS1 NFX1 AQP3 NOL6 SUGT1P1 ANKRD18B TRBV23OR9-2 PTENP1 PTENP1-AS ENSG00000239392 UBAP1 KIF24 MYORG DNAI1 FAM219A RPP25L SIGMAR1 GALT ENSG00000258728 LOC730098 AL162231.2 ENSG00000261215
CCL19 SPATA31G1 RN7SL338P FANCG PIGO PIGO-AS1 UNC13B SIT1 AL133410.2 AL133410.1 OR13J1 HRCT1 ENSG00000290538 RNF38 ENSG00000288571 PAX5 ZCCHC7 LOC105376034 FBXO10 TOMM5 ENSG00000256966 EXOSC3 DCAF10 SLC25A51 LOC105376060
ENSG00000231454 AL512625.2 ENSG00000184523 ADGRF5P1 ENSG00000232815 PIP5K1B PRKACG ENTREP1 APBA1 AL162412.1 CFAP95 CFAP95-DT ENSG00000289163 ZFAND5 ENSG00000288865 LOC101927234 AGAP1P2 NMRK1 RFK PCA3 VPS13A VPS13A-AS1 KRT18P24 LNCARSR TLE1
TLE1-DT DDX10P2 RPS2P34 RASEF FRMD3 IDNK KIF27 LOC101927575 SLC28A3 NTRK2 AL161447.2 ISCA1 GAS1 GAS1RR LOC105376127 FBP2P1 CDK20 ENSG00000287750 NXNL2 CKS2 ENSG00000231799 LINC03062 ENSG00000278382 DIRAS2 LINC02957
ENSG00000229694 LOC105379829 NFIL3 SPTLC1 ENSG00000290645 ENSG00000236115 BICD2 ENSG00000226668 ENSG00000291169 FGD3 NINJ1 WNK2 FAM120A ENSG00000289031 LOC101928014 PTPDC1 ENSG00000286203 MIR6081 AL161729.2 PTCH1 ERCC6L2-AS1 ERCC6L2 LOC112268039 CDC14B ZNF510
ZNF782 ENSG00000235494 ENSG00000254633 NANS TRIM14 TBC1D2 GALNT12 LOC124902229 ENSG00000229338 TGFBR1 SEC61B ALG2 LOC124902232 STX17 ENSG00000255145 ERP44 INVS ZNF189 MRPL50 ALDOB ENSG00000270982 PGAP4 ENSG00000242111 AL450426.1 AL359182.1
ABCA1 SLC44A1 LOC340512 RAD23B RNA5SP293 ACTL7A ELP1 ABITRAM TMEM245 MTND2P11 ENSG00000213539 C9orf152 TXN TXNDC8 ZNF483 PTGR1 WDR31 BSPRY POLE3 C9orf43 AMBP KIF12 COL27A1 TRIM32 ASTN2
BRINP1 C5 CNTRL DAB2IP ZBTB6 ENSG00000261094 GPR21 STRBP DENND1A ENSG00000236643 OLFML2A RPL35 ARPC5L GOLGA1 SCAI RABEPK HSPA5 HSPA5-DT AL589923.1 MVB12B AL161731.1 ZBTB43 ZBTB34 RALGPS1 SLC2A8
ZNF79 LRSAM1 CFAP157 SH2D3C FPGS ENG PIP5KL1 SLC25A25 ENSG00000234771 PTGES2 PTGES2-DT LCN2 CIZ1 DNM1 GLE1 AL356481.3 ZDHHC12 ENSG00000223478 ENDOG SPOUT1 DOLPP1 AL592211.2 CRAT ENSG00000204055 ENSG00000224307
ENSG00000179082 LINC01503 C9orf50 PTGES UBE2V1P4 ASS1 ENSG00000289933 EXOSC2 QRFP ENSG00000226987 FAM78A ENSG00000289000 PRRC2B GFI1B MIR6877 RALGDS MED22 RPL7A SNORD24 MYMK FAM163B AC002101.1 DBH BRD3 LOC101928384
RXRA MIR4669 ENSG00000204011 SOCS5P2 PPP1R26-AS1 MRPS2 PIERCE1 LOC102723971 NACC2 LOC107987142 CCDC187 GPSM1 DNLZ CARD9 ENSG00000289701 SNAPC4 INPP5E SEC16A C9orf163 NALT1 DIPK1B LCN10 TMEM141 ENSG00000272896 TRAF2
MIR4479 LCN12 ENSG00000198454 ENSG00000148362 CLIC3 ABCA2 ENSG00000236394 AL807752.2 DPP7 GRIN1 TMEM210 ENSG00000261793 SSNA1 ANAPC2 RNF229 CYSRT1 RNF224 SLC34A3 TUBB4B CIMIP2A STPG3-AS1 TOR4A ENSG00000270259 NRARP EXD3
NOXA1 DPH7 ENSG00000283411 MIR602 CACNA1B-AS2 MT-TT MT-TP ENSG00000289620 ARSF MXRA5 ENSG00000228550 STS PUDP MIR4767 ENSG00000282306 ENSG00000282501 TBL1X SHROOM2 CLCN4 AC003666.1 MSL3 ENSG00000282840 RN7SKP290 ENSG00000288817 FAM9C
EGFL6 OFD1 TRAPPC2 RBBP7 ENSG00000227873 PDK3 ENSG00000276940 ENSG00000219186 XK AL121578.3 H2AL3 ENSG00000227988 ENSG00000289127 ENSG00000289122 LINC03053 ATP6AP2 MPC1L AC092473.2 CXorf38 ENSG00000237661 ENSG00000237206 AL023574.1 FUNDC1 NDUFB11 RBM10
USP11 ZNF41 ZNF630 AC244636.3 ENSG00000291285 RBM3 AC115618.1 SUV39H1 PIM2 RNU6-722P GRIPAP1 MAGIX ENSG00000279422 CCDC22 ENSG00000230216 GAGE12B ENSG00000227391 DGKK NUDT10 EZHIP GSPT2 FAM156A TSPYL2 AC233728.1 FAM120C
RPL7AP71 SPIN2B AL022157.1 SPIN2A ZXDA ENSG00000233661 AMER1 AL356317.2 CCT4P2 PJA1 LINC00269 IGBP1 GDPD2 SLC7A3 FOXO4 MED12 TAF1 RTL5 ERCC6L LRRFIP2P1 CHIC1 MAP2K4P1 FTX SLC16A2 NEXMIF
UPRT ENSG00000213684 MIR325HG COX7B TAF9B BRWD3 LOC124905202 ZNF711 SATL1 DACH2 LOC124905233 FAM133A NAP1L3 XKRX TMEM35A ARMCX3 ENSG00000228275 RNU6-587P FOXN3P1 AL035427.1 AL035427.2 BEX2 TCEAL1 ENSG00000188828 MORC4
TSC22D3 PSMD10 ATG4A AMMECR1 DCX MIR1911 PLS3-AS1 ASS1P5 SLC6A14 WDR44 DOCK11 ENSG00000290164 RNF113A NDUFA1 LAMP2 C1GALT1C1 ENSG00000232496 GRIA3 RN7SL190P SH2D1A LOC105373334 AIFM1 AL139234.1 ZNF280C FIRRE
FRMD7 MBNL3 CCDC160 MOSPD1 LINC02243 RTL8B CROCCP1 INTS6L INTS6L-AS1 ENSG00000237833 CT45A1 MAP7D3 MAGEC3 AL031073.2 EOLA1 ENSG00000241489 EOLA1-DT ENSG00000223377 ENSG00000228833 ENSG00000224732 MAMLD1 VMA21 AF274853.1 ENSG00000290892 PNMA3
PNMA6F PNMA6E ENSG00000265170 PNCK SLC6A8 IDH3G SSR4 RENBP HCFC1-AS1 TMEM187 IRAK1 MIR718 AC245140.2 FAM3A IKBKG VBP1 ENSG00000237801 TTTY14

Transcription factor: ASCL1 (achaete-scute family bHLH transcription factor 1)
